Organism: Rattus norvegicus
Source: Alliance of Genome Resources disease annotations
Evidence codes: IEA electronic annotation

Associated genes (1):
- Zc4h2 (zinc finger C4H2-type containing): implicated via orthology, IEA based on ZC4H2 (Hsa)

Disease: female-restricted Wieacker-Wolff syndrome
A syndromic X-linked intellectual disability that has material basis in heterozygous mutation in the ZC4H2 gene on chromosome Xq11.
Identifier: DOID:0061015
Synonyms: WIEACKER-WOLFF SYNDROME, FEMALE-RESTRICTED; WRWFFR
Parent terms: is a syndromic X-linked intellectual disability; is a X-linked dominant disease
